# adult fruitless pSG-e neuron

Organism: Drosophila melanogaster
Source: Alliance of Genome Resources curated wild-type expression

Adult fruitless neuron with its soma in the ventral subesophageal zone (Cachero et al., 2010).

Genes expressed here (1):
- fru (fruitless): (adult stage, in situ reporter) PMID:20832311

Identifier: FBbt:00110521
Synonyms: fru-pSG-e; pSG-e neuron
Parent terms: is a fruitless expressing neuron; is a gnathal ganglion neuron; is a adult CNS neuron
